Organism: Sus scrofa
Source: Gene Ontology annotations
Aspect: biological process
Evidence codes: IEA electronic annotation

Genes annotated directly (3):
- IFNG (interferon gamma): involved in, IEA
- MYO1G (myosin IG): involved in, IEA
- NOS2 (nitric oxide synthase 2): involved in, IEA

GO term: Fc-gamma receptor signaling pathway involved in phagocytosis
An Fc-gamma receptor signaling pathway that contributes to the endocytic engulfment of external particulate material by phagocytes.
Identifier: GO:0038096
Synonyms: Fc gamma receptor-dependent phagocytosis; Fc-gamma receptor signalling pathway involved in phagocytosis; Fcgamma receptor-mediated phagocytosis; IgG-mediated phagocytosis
Parent terms: is a Fc receptor mediated stimulatory signaling pathway; is a Fc-gamma receptor signaling pathway; part of phagocytosis
